# excretory canal short

Organism: Caenorhabditis elegans
Source: WormBase phenotype annotations

The structure made by the processes of the excretory canal cell is reduced in size compared to control. In C. elegans this is an H-shaped structure which extends almost the full length of the body on both sides of the animal, generally in contact with the lateral hypodermis and the pseudocoelom (Wormatlas).

Genes whose perturbation gives this phenotype (13):
- rig-6 (Contactin rig-6): (RNAi) WBPaper00041705
- K12H4.t1 (tRNA-Pro): (RNAi) WBPaper00041965
- exc-7 (RRM domain-containing protein): (RNAi) WBPaper00005833
- adn-2: (allele) WB:WBVar00241561
- mau-2 (Maternal uncoordinated protein 2): (allele) WB:WBVar00241227
- gck-3 (Germinal center kinase 3): (allele) WBPaper00031261
- mig-10 (Abnormal cell migration protein 10): (allele) WB:WBVar00054402
- adn-1: (allele) WB:WBVar00241510
- pat-3 (Integrin beta pat-3): (allele) WB:WBVar00241540
- abi-1 (SH3 domain-containing protein): (RNAi) WBPaper00041596
- pros-1 (Homeobox protein prospero homolog 1): (RNAi) WBPaper00041965
- wnk-1 (Serine/threonine-protein kinase WNK): (allele) WBPaper00031261
- ifc-2 (IF rod domain-containing protein;Intermediate Filament, C;Intermediate filament protein ifc-2): (RNAi) WBPaper00056896

Identifier: WBPhenotype:0000574
Parent terms: is a excretory canal morphology variant
